Gene list: ROMIPLOSTIM
Species: Homo sapiens
Database: Harmonizome dataset DGIdb Drug Targets 2026
Link: https://dgidb.org/results?searchType=drug&searchTerms=ROMIPLOSTIM
Set type: drug
Association: protein-drug associations by data aggregation and curation
Measurement: association by data aggregation

Genes (8):
- MPL (MPL proto-oncogene, thrombopoietin receptor)
- AHR (aryl hydrocarbon receptor)
- PDGFRA (platelet derived growth factor receptor alpha)
- RET (ret proto-oncogene)
- PDGFRB (platelet derived growth factor receptor beta)
- KIT (KIT proto-oncogene, receptor tyrosine kinase)
- FGFR1 (fibroblast growth factor receptor 1)
- KDR (kinase insert domain receptor)
